Set: podoconiosis
Species: Homo sapiens
Database: Harmonizome dataset GWASdb SNP-Disease Associations
Link: http://jjwanglab.org/gwasdb/gwasdb2/gwasdb2/go_trait/DOID:0050138
Set type: disease
Association: gene-disease associations by manual GWAS curation
Measurement: genetic association by data aggregation from genome-wide association and other genetic association studies

Genes (11):
SLC39A11, CSMD1, HLA-DQB1, ITFG1, DLG2, ITPR2, HNF1B, NEB, FILIP1L, EDIL3, SEMA3E
